Organism: Homo sapiens
Source: miEAA, miRWalk GO mature

microRNAs (47):
hsa-miR-107, hsa-miR-10a-5p, hsa-miR-122-5p, hsa-miR-1229-3p, hsa-miR-124-3p, hsa-miR-126-3p, hsa-miR-126-5p, hsa-miR-1296-5p, hsa-miR-145-5p, hsa-miR-149-5p, hsa-miR-150-5p, hsa-miR-155-5p, hsa-miR-15a-5p, hsa-miR-16-5p, hsa-miR-17-5p, hsa-miR-181b-5p, hsa-miR-183-5p, hsa-mir-186, hsa-miR-186-5p, hsa-miR-18a-3p, hsa-miR-193b-3p, hsa-miR-196a-5p, hsa-miR-19b-3p, hsa-miR-21-5p, hsa-miR-222-3p,
hsa-miR-23a-3p, hsa-miR-26b-5p, hsa-miR-298, hsa-miR-29a-3p, hsa-miR-29b-3p, hsa-miR-29c-3p, hsa-miR-30a-5p, hsa-miR-324-3p, hsa-miR-328-3p, hsa-miR-331-3p, hsa-miR-335-5p, hsa-miR-339-5p, hsa-miR-373-3p, hsa-miR-423-5p, hsa-miR-484, hsa-miR-562, hsa-miR-744-5p, hsa-miR-769-5p, hsa-miR-877-3p, hsa-miR-9-5p, hsa-miR-92a-3p, hsa-miR-93-3p

microRNA set: GO0006509 membrane protein ectodomain proteolysis
